Disease: autosomal dominant nonsyndromic deafness 12
Species: Mus musculus
Database: Rat Genome Database disease ontology annotations
Description: An autosomal dominant nonsyndromic deafness that is characterized by prelingual onset and mid-frequency hearing loss and has material basis in mutation in the TECTA gene on chromosome 11q23.
Identifier: DOID:0110544
Synonyms: autosomal dominant deafness 12; autosomal dominant deafness 8; autosomal dominant deafness 8/12; AUTOSOMAL DOMINANT NONSYNDROMIC HEARING LOSS 12; DFNA12; DFNA8
Parent terms: is a autosomal dominant nonsyndromic deafness
Evidence codes: IAGP association of genotype and phenotype; ISO sequence orthology

Genes annotated directly (1):
- Tecta (tectorin alpha): IAGP from MouseDO; ISO from CTD; ISO from OMIM
